Set: Progressive myoclonic epilepsy type 6 ORPHA:280620
Species: Homo sapiens
Database: Enrichr library Orphanet Augmented 2021
Set type: genes associated with a disease
Resource: http://www.orphadata.org/

Genes (101):
AAR2, ABCF2, AIMP2, ARF4, CIAPIN1, COPA, COPB2, COX10, CREB3, DCTD, DDOST, DDX47, DHDDS, DRG1, EFTUD2, EIF2B1, EIF2B2, EIF2B3, EIF2S1, EIF3I, ELOA, EOLA2, FARS2, FTSJ1, GLRX3,
GORASP2, GOSR2, GPN1, GSS, GTF2H1, IMP4, INTS14, JMJD4, KARS1, MED8, MESD, MGAT2, MKRN2, MRPL17, MRPL27, MRPL46, MRPS11, MRPS18A, MRPS7, MTCH2, MYDGF, NAA20, OGFOD1, OSTC, PDZD11,
PELO, POLR3C, PSMA1, PSMA5, PSMB1, PSMB7, PSMC2, PSMC3, PSMC4, PSMD11, PSMD14, PSMD8, PWP1, RARS1, RIC8A, RNASEH1, RNF121, RPN1, RPN2, RTCB, SARS1, SBDSP1, SCFD2, SEC13, SEC31A,
SEC61A1, SELENOS, SIRAL1, SKIC8, SLC35B1, SND1, SNRNP40, SNX17, SRPRB, SSR3, SURF4, TAF9, TIMM22, TIMM23, TMX2, TOMM5, TTC27, TTC4, TXNDC9, UROD, WARS2, WDR46, YIF1A, YIPF5, ZC3HC1,
ZDHHC16
